# oncocytic carcinoma of the thyroid

Organism: Saccharomyces cerevisiae S288C
Source: Alliance of Genome Resources disease annotations
Evidence codes: IEA electronic annotation; ISS sequence or structural similarity

A thyroid gland follicular carcinoma that is characterized by the presence of large cells with eosinophilic granular cytoplasm and pleomorphic nuclei with prominent, eosinophilic nucleoli.

Associated genes (2):
- PRE3 (proteasome core particle subunit beta 1): marker via orthology, IEA based on PSMB9 (Hsa)
- TIM44 (protein translocase subunit TIM44): implicated, ISS based on TIMM44 (Hsa) PMID:28542158

Identifier: DOID:8161
Synonyms: follicular thyroid cancer, Hurthle cell type; Hurthle cell carcinoma of the thyroid; Hurthle cell thyroid neoplasia; oncocytic (Hurthle-cell) carcinoma; thyroid gland Hurthle cell carcinoma; thyroid gland oncocytic carcinoma
Parent terms: is a follicular thyroid carcinoma
